# GDP-fucose import into Golgi lumen

Organism: Bos taurus
Source: Gene Ontology annotations
Aspect: biological process
Evidence codes: IBA biological aspect of ancestor; ISS sequence or structural similarity

The directed movement of GDP-fucose into the Golgi lumen. GDP-fucose is a substance composed of fucose in glycosidic linkage with guanosine diphosphate.

Genes annotated directly (1):
- SLC35C1 (solute carrier family 35 member C1): involved in, ISS; IBA

Identifier: GO:0036085
Synonyms: GDP-fucose import into Golgi; GDP-fucose transport across Golgi membrane; GDP-fucose transport into Golgi lumen
Parent terms: is a GDP-fucose transmembrane transport; is a cytosol to Golgi apparatus transport
